endoplasmic reticulum tubular network formation (GO:0071787)
Mus musculus, miEAA, GO Annotations indirect mature

microRNAs (32):
mmu-miR-129-1-3p, mmu-miR-129-2-3p, mmu-miR-149-5p, mmu-miR-150-5p, mmu-miR-15a-5p, mmu-miR-181a-5p, mmu-miR-182-3p, mmu-miR-1896, mmu-miR-190a-5p, mmu-miR-19b-3p, mmu-miR-223-3p, mmu-miR-24-3p, mmu-miR-301b-3p, mmu-miR-3064-5p, mmu-miR-3074-5p, mmu-miR-3085-3p, mmu-miR-3087-3p, mmu-miR-30e-5p, mmu-miR-3110-5p, mmu-miR-3113-5p, mmu-miR-335-3p, mmu-miR-3470a, mmu-miR-3474, mmu-miR-34b-5p, mmu-miR-466l-3p,
mmu-miR-5101, mmu-miR-5125, mmu-miR-5127, mmu-miR-691, mmu-miR-758-3p, mmu-miR-7b-5p, mmu-miR-875-3p
